microRNA set: SETD8
Species: Homo sapiens
Database: miEAA, NPInter mature

microRNAs (15):
hsa-miR-1911-3p hsa-miR-548p hsa-miR-518a-3p hsa-miR-545-3p hsa-miR-216b-5p hsa-miR-4301 hsa-miR-548o-3p hsa-miR-1323 hsa-miR-15b-3p hsa-miR-186-3p hsa-miR-1283 hsa-miR-576-3p hsa-miR-29b-2-5p hsa-miR-155-3p hsa-miR-624-3p
